hypertrophic cardiomyopathy 7
Xenopus tropicalis, Alliance of Genome Resources disease annotations

A familial hypertrophic cardiomyopathy that has material basis in heterozygous mutation in the TNNI3 gene on chromosome 19q13.4.

Identifier: DOID:0110313
Synonyms: CMH7; familial hypertrophic cardiomyopathy 7
Parent terms: is a familial hypertrophic cardiomyopathy
Evidence codes: IEA electronic annotation

Associated genes (1):
- tnni3 (troponin I3, cardiac type): implicated via orthology, IEA based on TNNI3 (Hsa), Tnni3 (Mmu)
